Organism: Drosophila melanogaster
Source: FlyEnrichr library GO Biological Process 2018
Set type: genes annotated to a Gene Ontology biological process

Genes (89):
- His3:CG33854 (histone H3)
- Chd1 (Chromodomain-helicase-DNA-binding protein 1)
- His4:CG33871 (histone H4)
- polybromo (polybromo)
- Mi-2 (Mi-2)
- His4:CG33907 (histone H4)
- YL-1 (YL-1)
- His3:CG33821 (histone H3)
- His3:CG33803 (histone H3)
- Chrac-14 (Chromatin accessibility complex 14kD protein)
- Caf1-105 (Chromatin assembly factor 1, p105 subunit)
- Iswi (Imitation SWI)
- Tip60 (Tat interactive protein 60kDa)
- His3:CG33827 (histone H3)
- Nipped-A (Nipped-A)
- E(bx) (Enhancer of bithorax)
- His4:CG33875 (histone H4)
- Chd3 (Chd3)
- Naa60 (N(alpha)-acetyltransferase 60)
- His3:CG33812 (histone H3)
- His3:CG31613 (histone H3)
- His4r (Histone H4 replacement)
- His3:CG33842 (histone H3)
- rept (reptin)
- His3:CG33839 (histone H3)
- CG5815 (uncharacterized protein)
- His3:CG33833 (histone H3)
- Trl (Trithorax-like)
- Gas41 (Gas41)
- pont (pontin)
- His3:CG33815 (histone H3)
- asf1 (anti-silencing factor 1)
- His3:CG33845 (histone H3)
- His3:CG33866 (histone H3)
- His4:CG33885 (histone H4)
- His3:CG33809 (histone H3)
- His4:CG33891 (histone H4)
- Df31 (Decondensation factor 31)
- His4:CG33889 (histone H4)
- His4:CG33883 (histone H4)
- dom (domino)
- Spt6 (Spt6)
- His3:CG33836 (histone H3)
- His4:CG33887 (histone H4)
- His3:CG33857 (histone H3)
- His4:CG33909 (histone H4)
- mil (milkah)
- Nurf-38 (Nucleosome remodeling factor - 38kD)
- CG31917 (uncharacterized protein)
- His3:CG33824 (histone H3)
- His4:CG33901 (histone H4)
- His4:CG33877 (histone H4)
- Caf1-180 (Chromatin assembly factor 1, p180 subunit)
- E(Pc) (Enhancer of Polycomb)
- His3:CG33818 (histone H3)
- His3:CG33830 (histone H3)
- Snr1 (Snf5-related 1)
- Acf (ATP-dependent chromatin assembly factor large subunit)
- Brd8 (Bromodomain containing 8)
- His4:CG33903 (histone H4)
- MRG15 (MORF-related gene 15)
- His3:CG33848 (histone H3)
- His4:CG33895 (histone H4)
- His4:CG33905 (histone H4)
- cid (centromere identifier)
- Caf1-55 (Chromatin assembly factor 1, p55 subunit)
- His4:CG33879 (histone H4)
- Nap1 (Nucleosome assembly protein 1)
- His4:CG33893 (histone H4)
- Chrac-16 (Chromatin accessibility complex 16kD protein)
- His4:CG33897 (histone H4)
- His4:CG31611 (histone H4)
- His4:CG33873 (histone H4)
- His4:CG33899 (histone H4)
- Act87E (Actin 87E)
- His3
- His3:CG33863 (histone H3)
- His4:CG33869 (histone H4)
- Ino80 (INO80 complex subunit)
- His4:CG33881 (histone H4)
- His3:CG33806 (histone H3)
- NC2beta (Negative Cofactor 2beta)
- His3:CG33860 (histone H3)
- Bap55 (Brahma associated protein 55kD)
- P32 (P32)
- Ing3 (Inhibitor of growth family, member 3)
- dre4 (dre4)
- His3:CG33851 (histone H3)
- MrgBP (MRG/MORF4L binding protein)

Gene set: nucleosome organization (GO:0034728)
